Organism: Homo sapiens
Source: Probes & Drugs

Targets (4):
- LMNA (lamin A/C): biochemical pActivity 7.05
- LEF: biochemical pActivity 4.5
- ALDH1A1 (aldehyde dehydrogenase 1 family member A1): biochemical pActivity 4.5
- TP53 (tumor protein p53): biochemical pActivity 8.1

Compound: Colestid
